GO term: positive regulation of L-leucine import across plasma membrane
Species: Rattus norvegicus
Database: Gene Ontology annotations
Description: Any process that activates or increases the frequency, rate or extent of L-leucine import across plasma membrane.
Identifier: GO:1905534
Synonyms: positive regulation of L-leucine import into cell; up regulation of L-leucine import into cell; upregulation of L-leucine import into cell
Parent terms: is a positive regulation of organic acid transport; is a positive regulation of transmembrane transport; is a positive regulation of amino acid transport; is a regulation of L-leucine import across plasma membrane
Regulates: positively regulates L-leucine import across plasma membrane
Aspect: biological process
Evidence codes: IMP mutant phenotype

Genes annotated directly (1):
- Slc7a5 (solute carrier family 7 member 5): involved in, IMP PMID:25049270
